Phenotype: Hypertropia
Species: Homo sapiens
Database: Human Phenotype Ontology gene annotations
Description: A type of strabismus characterized by permanent upward deviation of the visual axis of one eye.
Identifier: HP:0025586
Parent terms: is a Hyperdeviation; is a Heterotropia

Genes with this phenotype in their diseases (4):
- SALL2 (spalt like transcription factor 2): coloboma, ocular, autosomal recessive (OMIM:216820, 1/3)
- FBN1 (fibrillin 1): Marfan syndrome (OMIM:154700, 8/573)
- UFC1 (ubiquitin-fold modifier conjugating enzyme 1): neurodevelopmental disorder with spasticity and poor growth (OMIM:618076, 1/8)
- PHOX2A (paired like homeobox 2A): fibrosis of extraocular muscles, congenital, 2 (OMIM:602078)
